mitochondrial translational termination
Schizosaccharomyces pombe, Gene Ontology annotations

The process resulting in the release of a polypeptide chain from the ribosome in a mitochondrion, usually in response to a termination codon (note that mitochondria use variants of the universal genetic code that differ between different taxa).

Identifier: GO:0070126
Synonyms: mitochondrial translation termination
Parent terms: is a translational termination; part of mitochondrial translation
Aspect: biological process
Evidence codes: EXP inferred from experiment; IBA biological aspect of ancestor; IC inferred by curator; ISS sequence or structural similarity; NAS non-traceable author statement

Genes annotated directly (5):
- mrf1 (peptide chain release factor): involved in, ISS
- mtq1 (S-adenosylmethionine-dependent methyltransferase): involved in, IC
- pth3 (peptide release factor): involved in, IC PMID:23892058
- pth4 (translation release factor): involved in, EXP PMID:23892058; IBA
- rrf1 (translation termination factor Rrf1): involved in, NAS; IBA
